Transcription factor: HNF4G (hepatocyte nuclear factor 4 gamma)
Species: Homo sapiens
Database: ChEA3 tissue library, heart
Content: genes co-expressed with the factor in samples of this tissue

Co-expressed genes (299):
DACH2, ARMC3, FUT9, TFCP2L1, CCDC198, BMP3, FAT2, TSGA10, PKHD1, HOXD4, PAX2, CLDN8, SLC12A1, LRRIQ1, ELF5, CASR, SLC5A8, OLFM3, VAV3, PCDH15, KCNJ16, CFAP43, HOXD10, SPAG17, CDH7,
CHRNA7, HOXB9, ROBO2, SLC17A1, PTPRO, UGT8, HOXD9, RPL35AP31, DPP6, SLC34A1, TSBP1, KCNJ1, CLRN3, FREM1, CUBN, DCC, DCHS2, RP5-862P8.2, FAT3, SIM1, AGXT2, PIK3C2G, NOTCH2, HNRNPH1, BTNL2,
CLDN16, RXFP2, SEMA3D, NKAIN3, HAO2, SLC13A1, FBXL21P, RP11-577N1.2, KCNJ15, CCDC14, TMEM72, ZNF663P, AXDND1, RPL21P109, WT1, SCIN, HOXD3, ADAMTS16, ELAVL4, RPL12P25, KIF12, ZNF334, TIA1, ATP6V0A4, DNAH7,
GPC3, CDH16, DNAH6, NPAS3, RP13-644M16.5, HOXA2, FAT1, FRAS1, DDX17, TMPRSS2, BHMT, DACH1, RP11-261B23.2, OCA2, CDHR2, TMEM45B, UNC5C, HOOK1, SULT1C3, ADGRV1, USP17L2, PAX8, ADGRG2, TAS2R3, TCP11X2,
RFX3, KSR2, NDST3, NPHS1, ANAPC1, GPC5, SFPQ, ZNF43, SKIDA1, POU3F4, KCNB2, CLEC18B, OTUD3, POU3F3, CENPF, SACK1A, RTKN2, LRRC19, MYO5B, PLPPR1, FMN1, SHANK2, TOP2A, ATRNL1, MALRD1,
EMX2, RP13-395E19.4, AC005588.2, PHACTR2P1, PRKDC, CDHR5, TMPO, PRLR, AGBL2, NEBL, GTF2F2P1, CBX5, N4BP2, NRG3, NPC1L1, LRATD1, GSTCD, ADAMTS20, GBA3, UNC5D, DYNC2H1, NBPF10, UGT3A1, TINAG, AC009336.19,
LHFPL3, HNRNPR, LRP2, MST1L, HNF4A, CLCA1, XRCC5, HOXA5, TNFRSF17, PHGR1, SPEF2, DICER1, LGALS4, FREM2, TTC29, FUBP1, LRP6, SUV39H2, NR1H4, ANKDD1B, KIF15, TMEM169, FRMD1, MTMR7, A1CF,
DNAH8, AGR3, ZNF726, ZNF84, FZD3, SETDB1, HMGA2, RP11-407N17.3, RAD51B, AP000866.1, HELLS, SLC26A3, MTATP6P19, CPSF6, SLFN13, ALPI, MEP1A, LRRC31, SLC7A9, ADGRF3, RPL17P19, MATR3, SLC44A4, RP11-122L4.2, GRIN2B,
BCLAF1, COBLL1, PTPRQ, HOXC4, FAM169A, SI, SH3YL1, MUC17, KLHDC7A, FRG2C, CLCN5, MTND2P5, RP11-466F5.4, GUCA2A, H2BC7, XDH, RP11-746P2.3, NEXMIF, PLS1, KRT20, TMIGD1, GRM7, RASSF10, TAFA2, TDP1,
CEACAM7, EPS8L3, HNRNPU, NXF2B, SF3B1, ZNF326, REXO1L12P, MUC2, TAS2R19, CEACAM5, IFNK, U2SURP, TXNP6, TRIM40, HSPE1P27, YPEL4, RP5-1092L12.2, ZNF300, DNAJA1P4, SACK1E, REST, MAGI2, DHX9, GRHL2, DNAH14,
FAM221B, C1orf116, ZSCAN23, RP4-569D19.5, ISX, NRIP1, ZNF681, HEPHL1, XRCC2, RP11-673D15.8, RP11-468E2.6, DNM1P28, TTC3, CICP19, HOXB3, RP11-729L2.2, ZNF594, SAMD15, CTD-2553L13.7, FAM111B, DUSP15, AL022578.1, HNF1B, CA15P2, RP11-51L5.7,
H4C15, NSD3, FARP1, ANKS4B, RP11-178C3.8, H3C6, ZNF519, HSPE1P19, TTK, DMTF1, PDZRN4, MSH6, CRACD, SETBP1, TMPRSS4, ETNK1, SOSTDC1, WDR74, ZNF107, EML4, ZFP62, TPR, PRAP1, MEIS1
